Set: glycosaminoglycan metabolic process
Species: Danio rerio
Database: FishEnrichr library Phenotype GeneRIF Predicted zscore
Set type: genes predicted for the term from their co-expression with genes already linked to it

Genes (105):
- boc (BOC cell adhesion associated, oncogene regulated)
- klf6a (KLF transcription factor 6a)
- twist1a (twist family bHLH transcription factor 1a)
- ephb4b (eph receptor B4b)
- adgra2 (adhesion G protein-coupled receptor A2)
- col1a1a (collagen, type I, alpha 1a)
- ednraa (endothelin receptor type Aa)
- dlx2a (distal-less homeobox 2a)
- col4a6 (collagen, type IV, alpha 6)
- hes1 (hes family bHLH transcription factor 1)
- znf503 (zinc finger protein 503)
- flncb (filamin C, gamma b (actin binding protein 280))
- cnn2 (calponin 2)
- lamb1a (laminin subunit beta 1a)
- mmp2 (matrix metallopeptidase 2)
- fbn3 (fibrillin 3)
- dusp6 (dual specificity phosphatase 6)
- sparc (secreted protein, acidic, cysteine-rich (osteonectin))
- wt1a (WT1 transcription factor a)
- gli2b (GLI family zinc finger 2b)
- cav1 (caveolin 1)
- slit3 (slit homolog 3 (Drosophila))
- pard6gb (par-6 family cell polarity regulator gamma b)
- timp2a (TIMP metallopeptidase inhibitor 2a)
- lrp5 (low density lipoprotein receptor-related protein 5)
- acvrl1 (activin A receptor like type 1)
- egr1 (early growth response 1)
- prdm5 (PR domain containing 5)
- socs3a (suppressor of cytokine signaling 3a)
- lum (lumican)
- sdc4 (syndecan 4)
- yap1 (Yes1 associated transcriptional regulator)
- add3a (adducin 3 (gamma) a)
- net1 (neuroepithelial cell transforming 1)
- serpinh1b (serpin peptidase inhibitor, clade H (heat shock protein 47), member 1b)
- col1a1b (collagen, type I, alpha 1b)
- jam3b (junctional adhesion molecule 3b)
- fzd2 (frizzled class receptor 2)
- vclb (vinculin b)
- gli2a (GLI family zinc finger 2a)
- cdon (cell adhesion associated, oncogene regulated)
- dlx3b (distal-less homeobox 3b)
- col4a5 (collagen type IV alpha 5 chain)
- krt8 (keratin 8)
- mmp14a (matrix metallopeptidase 14a (membrane-inserted))
- ccl25b (C-C motif chemokine ligand 25b)
- piezo1 (piezo type mechanosensitive ion channel component 1 (Er blood group))
- loxl3b (lysyl oxidase like 3b)
- wls (Wnt ligand secretion mediator)
- cxcl18b (chemokine (C-X-C motif) ligand 18b)
- mdka (midkine a)
- smad1 (SMAD family member 1)
- fn1b (fibronectin 1b)
- mvp (major vault protein)
- ccdc80 (coiled-coil domain containing 80)
- fosab (Fos proto-oncogene, AP-1 transcription factor subunit b)
- sdc2 (syndecan 2)
- creb3l2 (cAMP responsive element binding protein 3 like 2)
- angptl2b (angiopoietin like 2b)
- plod1a (procollagen-lysine, 2-oxoglutarate 5-dioxygenase 1a)
- crispld2 (cysteine rich secretory protein LCCL domain containing 2)
- amotl2a (angiomotin like 2a)
- fgfr2 (fibroblast growth factor receptor 2)
- cdh2 (cadherin 2, type 1, N-cadherin (neuronal))
- fosl2 (FOS like 2, AP-1 transcription factor subunit)
- myo1b (myosin IB)
- meis1b (Meis homeobox 1 b)
- igf2bp1 (insulin like growth factor 2 mRNA binding protein 1)
- ifitm1 (interferon induced transmembrane protein 1)
- ackr3b (atypical chemokine receptor 3b)
- crip2 (cysteine rich protein 2)
- ajuba (ajuba LIM protein)
- fzd7a (frizzled class receptor 7a)
- myh10 (myosin, heavy chain 10, non-muscle)
- hoxd4a (homeobox D4a)
- dpt (dermatopontin)
- sulf1 (sulfatase 1)
- igf2b (insulin like growth factor 2b)
- tbx18 (T-box transcription factor 18)
- notch3 (notch receptor 3)
- frem1b (Fras1 related extracellular matrix 1b)
- ltbp3 (latent transforming growth factor beta binding protein 3)
- pcdh18b (protocadherin 18b)
- ptch2 (patched 2)
- lama5 (laminin subunit alpha 5)
- tcf21 (transcription factor 21)
- foxc1b (forkhead box C1b)
- mmp14b (matrix metallopeptidase 14b (membrane-inserted))
- ehd1b (EH domain containing 1b)
- jdp2b (Jun dimerization protein 2b)
- col18a1a (collagen type XVIII alpha 1 chain a)
- spry4 (sprouty homolog 4 (Drosophila))
- serpine1 (serpin peptidase inhibitor, clade E (nexin, plasminogen activator inhibitor type 1), member 1)
- egfra (epidermal growth factor receptor a (erythroblastic leukemia viral (v-erb-b) oncogene homolog, avian))
- pdgfra (platelet-derived growth factor receptor, alpha polypeptide)
- zbtb16a (zinc finger and BTB domain containing 16a)
- itgb1a (integrin subunit beta 1a)
- sox9a (SRY-box transcription factor 9a)
- nrarpa (NOTCH regulated ankyrin repeat protein a)
- wnt5b (wingless-type MMTV integration site family, member 5b)
- cxcl12b (C-X-C motif chemokine ligand 12b)
- frem3 (Fras1 related extracellular matrix 3)
- gpc4 (glypican 4)
- itga8 (integrin subunit alpha 8)
- notch2 (notch receptor 2)
